# Fibromuscular Dysplasia

Organism: Homo sapiens
Source: Harmonizome dataset DisGeNET Gene-Disease Associations
Set type: disease
Association: gene-disease associations curated from genetic association studies
Measurement: genetic association by data aggregation from genome-wide association and other genetic association studies

Genes (43):
ACTA2 ANXA13 CAV2 CCL20 CD2AP COL4A5 COL4A6 DCTN3 DYNC2H1 EDN1 EFEMP2 FBLN5 FLNA FOSL1 G3BP1 IFNG IL10 IL2 IL21 IL4 IL6 ITGB6 MYLK NOX4 OBSCN
PCNT PCYT1A PHACTR1 PIM1 PPIA REN RNF213 RTN1 RTN4 SAT2 SEA SERPINA1 SLC38A2 SPECC1 ST3GAL4 TACR2 YY1AP1 ZFYVE9

Link: https://www.disgenet.org/browser/0/1/0/C0016052
